Gene list: TG(22:4(7Z,10Z,13Z,16Z)/22:4(7Z,10Z,13Z,16Z)/22:4(7Z,10Z,13Z,16Z))
Species: Homo sapiens
Database: Harmonizome dataset HMDB Metabolites of Enzymes
Link: http://www.hmdb.ca/metabolites/HMDB54829
Set type: metabolite
Association: protein-metabolite associations by manual literature curation
Measurement: association by literature curation

Genes (34):
CPT1A, PLB1, APOC3, LPL, MOGAT3, PNLIPRP2, DGAT1, CETP, LIPA, APOA4, CES1, APOA5, P4HB, DGAT2, CPT2, CD36, PNPLA4, APOE, MGLL, PNLIPRP1, CPT1B, PNLIP, CEL, APOA1, LIPG,
LIPC, MOGAT1, SLC27A1, APOB, MOGAT2, LIPF, PNPLA3, LIPE, MTTP
